Organism: Rattus norvegicus
Source: Rat Genome Database disease ontology annotations
Evidence codes: ISO sequence orthology; ISS sequence or structural similarity

Genes annotated directly (3):
- Sacs (sacsin molecular chaperone): ISO from CTD; ISO from OMIM; ISO from ClinVar PMID:10053011; 2 more
- Ankfy1 (ankyrin repeat and FYVE domain containing 1): ISS from MouseDO
- Tgfbr1 (transforming growth factor, beta receptor 1): ISO from ClinVar PMID:25326637

Disease: Charlevoix-Saguenay spastic ataxia
An autosomal recessive cerebellar ataxia that is characterized by early onset of cerebellar ataxia, pyramidal tract signs and peripheral neuropathy, has material basis in homozygous or compound heterozygous mutation in the gene encoding the sacsin protein on chromosome 13q12.
Identifier: DOID:0050946
Synonyms: ARSACS; autosomal recessive spastic ataxia of Charlevoix-Saguenay; SACS; SACS-RELATED CONDITION; spastic ataxia 6, autosomal recessive; spastic ataxia, Charlevoix-Saguenay type
Parent terms: is a autosomal recessive cerebellar ataxia; is a spastic ataxia
